GO term: beta-glucuronidase activity
Species: Sus scrofa
Database: Gene Ontology annotations
Description: Catalysis of the reaction: a beta-D-glucuronoside + H2O = an alcohol + D-glucuronate.
Identifier: GO:0004566
Parent terms: is a glucuronidase activity
Aspect: molecular function
Evidence codes: IBA biological aspect of ancestor; IEA electronic annotation

Genes annotated directly (1):
- GUSB (glucuronidase beta): enables, IEA; IBA
